Organism: Homo sapiens
Source: Harmonizome dataset InterPro Predicted Protein Domain Annotations
Set type: protein domain
Association: protein-protein domain associations by sequence similarity to domain signatures
Measurement: association by computational motif search

Genes (8):
- BCL2L2 (BCL2 like 2)
- MCL1 (MCL1 apoptosis regulator, BCL2 family member)
- BAX (BCL2 associated X, apoptosis regulator)
- BAK1 (BCL2 antagonist/killer 1)
- BCL2L10 (BCL2 like 10)
- BCL2A1 (BCL2 related protein A1)
- BCL2L1 (BCL2 like 1)
- BCL2 (BCL2 apoptosis regulator)

Gene set: Apoptosis regulator, Bcl-2, BH1 motif, conserved site
Link: https://www.ebi.ac.uk/interpro/entry/IPR020717
